# xenobiotic detoxification by transmembrane export across the plasma membrane

Organism: Nakaseomyces glabratus CBS 138
Source: Gene Ontology annotations
Aspect: biological process
Evidence codes: IEA electronic annotation; IMP mutant phenotype; ISA sequence alignment

A process that reduces or removes the toxicity of a xenobiotic by exporting it outside the cell.

Genes annotated directly (10):
- AQR1 (Aqr1p): acts upstream of or within, IMP PMID:23805133
- CAGL0J00495g: acts upstream of or within, IEA
- CAGL0M01078g: acts upstream of or within, IEA
- CDR1 (pleiotropic drug resistance family ABC transporter): acts upstream of or within, ISA PMID:10543759; IEA
- FLR1 (MFS transporter): acts upstream of or within, IMP PMID:28066366; ISA PMID:17046176
- FLR2 (MFS transporter): acts upstream of or within, IMP PMID:28066366
- PDH1 (putative 2-methylcitrate dehydratase): acts upstream of or within, ISA PMID:9661006; IEA
- QDR2 (cation transporter): acts upstream of or within, IMP PMID:23629708
- SNQ2 (pleiotropic drug resistance family ABC transporter): acts upstream of or within, IEA
- TPO4 (Tpo4p): acts upstream of or within, IMP PMID:33573089

Identifier: GO:1990961
Parent terms: is a xenobiotic export from cell; is a export across plasma membrane; part of detoxification
